Organism: Saccharomyces cerevisiae S288C
Source: Alliance of Genome Resources disease annotations
Evidence codes: IEA electronic annotation

Associated genes (22):
- ALY1 (Aly1p): marker via orthology, IEA based on Txnip (Rno)
- ALY2 (Aly2p): marker via orthology, IEA based on Txnip (Rno)
- ATG8 (ubiquitin-like protein ATG8): marker via orthology, IEA based on Map1lc3a (Rno)
- CSR2 (Csr2p): marker via orthology, IEA based on Txnip (Rno)
- ECM21 (Ecm21p): marker via orthology, IEA based on Txnip (Rno)
- EFT1 (elongation factor 2): implicated via orthology, IEA based on EEF2 (Hsa)
- EFT2 (elongation factor 2): implicated via orthology, IEA based on EEF2 (Hsa)
- FKH1 (forkhead family transcription factor FKH1): implicated via orthology, IEA based on FOXC1 (Hsa) | marker via orthology, IEA based on FOXD3 (Hsa)
- LDB19 (Ldb19p): marker via orthology, IEA based on Txnip (Rno)
- MGM1 (dynamin-related GTPase MGM1): implicated via orthology, IEA based on OPA1 (Hsa)
- NMA1 (nicotinamide-nucleotide adenylyltransferase NMA1): implicated via orthology, IEA based on Nmnat3 (Rno)
- NMA2 (nicotinamide-nucleotide adenylyltransferase NMA2): implicated via orthology, IEA based on Nmnat3 (Rno)
- RIM8 (Rim8p): marker via orthology, IEA based on Txnip (Rno)
- ROD1 (Rod1p): marker via orthology, IEA based on Txnip (Rno)
- ROG3 (Rog3p): marker via orthology, IEA based on Txnip (Rno)
- RPD3 (histone deacetylase RPD3): marker via orthology, IEA based on HDAC1 (Hsa), Hdac1 (Rno)
- SKO1 (Sko1p): marker via orthology, IEA based on Atf2 (Rno)
- TRX1 (thioredoxin TRX1): marker via orthology, IEA based on Txn1 (Rno)
- TRX2 (thioredoxin TRX2): marker via orthology, IEA based on Txn1 (Rno)
- TRX3 (Trx3p): marker via orthology, IEA based on Txn1 (Rno)
- UTP21 (rRNA-processing protein UTP21): implicated via orthology, IEA based on WDR36 (Hsa)
- VPS30 (beclin 1): marker via orthology, IEA based on Becn1 (Rno)

Further genes annotated to more specific terms (14):
- GTT2 (glutathione transferase GTT2)
- BPH1 (Bph1p)
- GLN1 (glutamate--ammonia ligase)
- APC2 (anaphase promoting complex subunit 2)
- SOD1 (superoxide dismutase SOD1)
- SOD2 (superoxide dismutase SOD2)
- CTA1 (catalase A)
- HSP60 (chaperone ATPase HSP60)
- CTT1 (catalase T)
- MET13 (methylenetetrahydrofolate reductase (NAD(P)H) MET13)
- KIN28 (TFIIH complex serine/threonine-protein kinase subunit KIN28)
- OGG1 (8-oxoguanine glycosylase OGG1)
- BOR1 (Bor1p)
- MET12 (methylenetetrahydrofolate reductase (NAD(P)H) MET12)

Disease: glaucoma
An eye disease that is characterized by an unstable or a sustained increase in the intraocular pressure which the eye cannot withstand without damage to its structure or impairment of its function.
Identifier: DOID:1686
Synonyms: glaucomas
Parent terms: is a eye disease; is a ocular hypertension
Child terms with annotated genes: primary congenital glaucoma (2); proximal renal tubular acidosis-ocular anomaly syndrome (1); anterior segment dysgenesis 3 (1); open-angle glaucoma (11); phacogenic glaucoma (3); angle-closure glaucoma (5)
